# AHDC1 (AT-hook DNA binding motif containing 1)

Organism: Homo sapiens
Source: ChIP-Atlas target genes
Method: ChIP-seq peaks within 1 kb of the transcription start site, averaged over public experiments; at most 1,000 genes are listed

Genes ranked by mean peak score (1000):
NPAS4, XKR7, IQSEC3, INSM2, HTR5A, MTRNR2L2, RAB37, SLC45A4, CELSR3, VNN3P, GLRA1, CHGB, MTRNR2L8, CPLX2, IL1RN, ABCC6, RCL1, IL15RA, BARHL1, L1CAM, MBNL2, RANBP3, RHBDD1, IRS1, NRL,
DCAF11, HPR, HAL, LHFPL5, STX16, FGA, H4C12, HNMT, TTC3, FUT5, MIA2, NLRC4, PFKM, OGDHL, TRIM44, CRLS1, PKP4, PPP1R3C, ENOSF1, CCN2, C4BPB, CDIP1, RABGGTA, HEMK2, SORT1,
TNFSF4, NHLRC1, TANK, MED23, ARSB, HPCAL1, NUF2, MFF, C8A, STAT3, SAXO2, EFL1, SYBU, NGEF, HP, HECTD1, MRPL44, FOXN2, DLC1, SPATA2, DDX1, PTPRS, SNAP25, WASHC2C, APOB,
MOB4, KRTAP2-3, PCNA, DCP1A, CHI3L2, TIGD1, EIF4E2, INTS12, GSTCD, GTF2H2, KRTAP3-1, METTL9, ANKS4B, RNF130, GTF2H2C, SLC39A3, RFFL, RHOH, NEURL2, MAPK8IP2, CTSA, ZNF337, LRRC59, ANKRD1, FANCL,
RASSF10, RMND5A, GSTA4, FAM107B, EPHA10, UNC80, MTF2, CCNL1, CCDC92B, SLC7A6OS, PRMT7, KDM3A, MYADM, CDK5RAP1, HAAO, FITM2, COMMD2, UGT2A3, PSMF1, ATIC, GTF2H2C_2, AGT, CIDEC, E2F6, CCL20,
SLC44A1, NME1-NME2, NME1, ABLIM1, PUS10, PEX13, AHSG, IKZF3, AP1AR, USPL1, SH3D19, HMGB1, SERPINA11, TGFBR2, LDLRAD4, KANSL3, HES3, NOC3L, ETV4, CCNC, PMS2, ATP7B, ALG11, AIMP2, POLR2J3,
NOL7, ZCCHC3, SYN3, RBM45, VTA1, NMBR, H4C11, F2, ANKRD36C, UBE2Q1, CYP8B1, PEX3, NFE2L2, BDH1, ADAT2, UTP14C, GCFC2, WDR36, FAABTP, PCGF5, SLC25A21, SLC25A10, HSPE1-MOB4, HSPE1, HSPD1,
SST, TXNIP, OSBPL6, MGST2, SERPINA10, STAT1, IRF9, AGMAT, UGT2B10, TRIB1, OSBPL8, KATNA1, CUEDC1, MRPS31, GTF3C3, FYB2, ZBTB38, PLEKHM3, NTSR2, NDUFAF5, ESF1, RBMS1, EFCAB13, CASC3, SLC19A3,
LEMD3, CCDC107, ZC3H6, NAT8, DTD2, ARG1, SDHAF3, POLR3E, CYP7A1, CBS, RWDD1, AATF, PTPRN, FRA10AC1, FAM227B, DTWD1, RSPH3, DAGLB, CSTF1, AURKA, ISOC1, CA5A, SLC25A13, CCDC83, GINS1,
CMTR2, CLDN14, HEATR5A, WTAP, SOD2, HPCA, NCOA3, GDAP1L1, GSTO1, SACK1D, SCFD1, AHCY, PLPPR1, KCNK12, SRRM3, ZSCAN30, UTP11, NBPF1, SELENOP, DYNLT2, STK4, RBM28, ERMARD, USP15, MARCHF7,
TMEM14A, LMO7, ESYT3, VGF, RTF2, CCNT2, SAYSD1, HSD17B11, EPM2A, HDAC4, FUS, SLC22A10, PMVK, ACAD9, UGGT1, RILPL1, GMCL1, NFKBIA, PPARGC1A, GBE1, TTC31, SEC23A, PCK1, GP2, DNAJC6,
SF3A3, SCRT1, RAD50, ACTR3, SCAF11, A2M, IPO4, DSP, EIF4A3, GORASP2, AARS2, UAP1, LUC7L, CYTH1, TMEM186, PMM2, NDUFS7, CCR6, STMN3, SRARP, NPPB, AHCTF1, LOC100287896, LIPT2, WFDC3,
TMEM242, DNTTIP1, CCDC88A, ARHGAP24, SPAG16, RNF149, NABP1, RPL37, MTHFD2L, AIP, SNTG1, PPM1H, IFNGR1, HSD17B4, GREB1, CDS2, MXD1, ARL6IP1, HIGD1A, SEC14L4, RIF1, NDUFA12, KIFC1, DPY19L4, SNRPD1,
PTP4A2, CCDC50, CERS6, SNRPB2, OXA1L, DUS2, DDX28, ARHGAP18, C4B_2, C4B, LGR5, ZNF292, SCAND1, PPCDC, TRIP4, TRIM74, SULT1A4, SULT1A3, PDE4D, HGD, DCP1B, COMMD1, CES1, TINF2, MNAT1,
KIFC3, FASTKD1, DDX18, ZNF219, RMDN2, DBI, C2orf76, TIGD2, CFAP20, TEFM, PRKAR1A, HMGA1, GOT2, ADGRG7, CTNNBL1, YTHDC1, TPH2, PGC, CNTRL, CDC14B, XRN2, STX18, ANKAR, VWC2L, PSMC4,
ZNG1A, CBFA2T2, GPCPD1, FRMD3, CPB2, CNPY3, RPL27, BIRC6, TOX4, RAB2B, NOL11, MYH7B, MRPL38, GSS, FAM228B, PRMT5, IDH1, GHRL, ANKRD36, TNFRSF21, U2SURP, TMEM14B, TATDN3, NSL1, MTIF2,
BRMS1L, SGF29, RNMT, PTPN4, PTP4A1, MIMS1, DNPEP, C3orf86P, SNX17, PUM2, EIF2B4, ATAD2B, SLC25A36, SF3B6, RPS7, CBLB, VSNL1, IFT38, SERPINA1, NUBP1, PLS1, GCA, DAAM1, H4C3, DHRS4,
BAIAP2, ZCCHC7, SNRPB, BPHL, SUPT3H, SH3PXD2A, DNMT3A, C10orf88, MRPS23, LDAH, G2E3, ZBTB9, TCFL5, SMG1, METTL8, EPB41L4B, DCAF17, C5, TMEM9, ABCA3, TTLL4, OPA1, DIMT1, WDR35, THUMPD1,
TCAIM, SOS1, NME6, PDE11A, DIAPH1, ZNF286A, ODC1, LARP1, JAML, TIPARP, PKLR, EAPP, AAR2, NDUFAF1, DNAJC22, SEPTIN9, EVI5, CPVL, DNAJC19, MRPS35, LDHA, KIF16B, DCAF10, COG7, VPS29,
RAD9B, NAA20, PPP1R3D, MAF, FAM217B, NOB1, LATS1, ARL14EP, ZSWIM7, ZNF341, ZNF23, TTC19, SEC62, PIGF, DOP1B, CYB5R4, CRIPT, CRB1, MTERF1, SLC36A1, SLC35A3, PGRMC2, HM13, CDC73, TBX3,
LIN54, EEF2K, TMX3, ITPK1, CCDC102B, ZFYVE27, SSBP1, PYURF, PIGY, HERC3, HDAC2, H4C15, H4C14, FGD4, CTR9, CALM2, BLOC1S5, GNG4, AP3S2, KCTD5, DHRS4L2, ALDH3A2, ZNF451, LSM2, CUL9,
CPQ, STAM2, PLCB1, TMEM230, RPL31, PET117, OXSM, NGLY1, LRRC37A3, KAT14, FAM162A, EBAG9, MIX23, UQCC1, SLC30A6, POMP, SPOP, CPPED1, TRAF6, RAG1, RAB18, MAPRE2, CILK1, WDR74, SRSF11,
RBM18, RBKS, MRRF, MRPL17, LRRC40, LRP10, BABAM2, PCTP, KDM1A, DNAH14, ZNF76, TF, SLC12A5, KCNMB3, ARID5B, ZBTB45, PSMD9, HPD, TAF1B, PTRHD1, POLE4, CENPO, ACY1, ZFP1, VAMP5,
TRMT6, POLR3G, METAP1, MCM8, MBLAC2, LRP2BP, ANKRD37, SPPL2A, PRLR, COPS8, ZNF232, MSL2, FZD5, TXNDC9, TK1, PRKDC, MCM4, HUS1, EIF5B, P4HA1, MRPL21, IGHMBP2, CDCA7, NAGK, KNOP1,
SGO2, RBP4, RAB10, CHRM4, STK25, SP5, RPL37A, NEK2, CHRNB2, CCT4, ADAM17, TMEM202, HEBP2, GRM1, PRKRA, PJVK, COX20, TUBGCP3, TDP2, STEAP2, PTDSS1, PRRT1B, MTERF3, CHMP4A, C2,
AKAP10, ACOT13, FGFBP3, ESCO1, CWC25, SECISBP2L, PLOD2, PIKFYVE, IST1, TMEM181, SNX5, PDHB, MGME1, DHDDS, CITED2, APOA1, UGDH, TRPC4AP, TMEM222, SMPDL3A, RSL1D1, PCNX4, ZNF425, ZNF398, USP42,
NUP107, ZNF165, TTI2, TSFM, GPT2, FEM1C, FAM133B, ZFPM1, SIK2, NDUFAF4, KLHL32, TSLIG3A, EIF2D, CX3CL1, ANKEF1, TP53I3, PYGB, NUP153, MBIP, HEXA, CTSL, VCPKMT, THOC3, TBC1D19, RAB5IF,
IFNAR1, ICE2, DUS4L-BCAP29, DUS4L, COG5, ATXN2L, XKR9, PARP2, LACTB2, HDDC2, CDC16, AGPS, ZNF180, LTV1, LAMTOR5, GNPDA2, ANO6, SEC14L1, RBL1, TTC39C, SMIM26, CLEC16A, BZW2, AFF1, USP54,
TTPAL, TOMM34, TMX4, NUS1, IL17F, FAN1, ATP1B1, ATF7-NPFF, ATF7, UGT2B4, TTC6, SERINC3, ROMO1, NFS1, LAPTM4A, KAT5, FOXA1, DR1, TMEM18, POLR3F, PAQR4, LSM5, DZANK1, CPOX, ALG10B,
TMA16, SLC33A1, RBSN, CTNNB1, C2CD5, TRUB1, SPAST, SMARCD2, SERPINA7, RPS15A, PSMD3, MRTFB, MMAA, MFAP3, IARS1, FANCI, FAM114A2, ZNG1E, ZNG1C, ACYP2, ZNF461, RABL2B, NANP, IDH3B, FABP1,
CHMP3, CD274, TVP23B, RMND1, KLHL27, FOXA2, FLOT1, BUD13, DCPH1, NRSN2, MORN2, MDP1, GAS2, DHX57, CHGA, C6orf136, TRAPPC12, SLCO4C1, MRPL39, LAMP1, ERGIC3, C14orf119, ACIN1, ZNF426, SRP54,
EFTUD2, CENPA, DNAAF19, ZNF443, THAP5, SCAP, PSMA1, DNAJB9, ZFAND5, TSN, TRAPPC8, SCRT2, RPP40, RPGRIP1L, KPNB1, FTO, FGL1, AVPI1, SAR1B, MARCHF8, KIAA1586, USP40, TOMM22, TMBIM4, EXD2,
DGKD, DDX41, AKAP1, TENT4A, RIOK1, POLR2C, NOP9, MMUT, IL7, GOPC, DHRS1, CYP20A1, CENPQ, CAGE1, APMAP, ACSL5, TJAP1, TFIP11, SAXO1, RRAGA, PC, CETN3, ATP5F1E, UCHL5, TRIAP1,
RRP1B, RO60, NUP54, HSF2BP, C3, ZC3H15, STARD4, SRSF6, RB1CC1, R3HDM2, PKN2, PAFAH2, MRPS15, MFSD1, MED31, MCOLN1, MARCHF4, EIF2S2, DSTYK, C8B, C17orf100, BMS1, ASXL1, SPRYD4, MRPL53,
EPB41L5, SCGN, RBM12, MANBAL, LOC112577592, FBXW2, CPNE1, AHI1, TMEM101, LRP6, HAUS4, CISD1, C18orf21, ATP5MC2, UBOX5, SMLR1, SAAL1, POLG, FASTKD5, ERI1, DENND5B, SLC35F5, PPARD, MPHOSPH6, LCAT,
GSPT1, ZNG1B, ARSF, SLX1B, SLX1A, MRPL3, MAGOHB, KCTD18, ISG20, FAM13A, DNAJA2, CNPPD1, BOLA2B, BOLA2-SMG1P6, BOLA2, AJUBA, TSEN15, TRMT61B, TRAK2, STRADB, RNF24, PSMD6, PHF3, LTBR, LOC112694756,
DDX19B, GCKR, FAAH, ANKRD28, ANAPC1, XYLB, USP4, TPD52L2, THUMPD2, SRFBP1, SPAG4, RAB17, PSMD12, PPP4R3B, PHOSPHO2, GDAP1, G6PC3, ETFDH, EIF3B, DPY30, CRNKL1, CREBL2, COPS7B, CFAP61, CFAP210,
CAPS2, C4orf46, TMEM248, RGPD8, RGPD6, RGPD5, NR1I3, LCLAT1, JRKL, HINT3, GMDS, DNAJC11, CCDC82, AFF4, ACVR1, ZNF248, VIL1, PPP2CB, PPIP5K2, HIBCH, GIN1, CAMLG, ZNF343, SLC35H1, RFESD,
NLE1, NCOA5, MED4, EXOC2, CLK1, CD302, CBLL1, BCL7C, ASCC1, ANAPC16, ZCWPW1, PRMT3, MOGAT3, METTL21A, MEPCE, FAM177A1, CTSH, CLTC, PIP4P2, PGBD5, SFR1, SEC22B, MKS1, MDN1, HNF4G,
FBXO33, EDC4, CIMIP6, AIG1, ZNHIT6, ZCCHC4, MAPK14, EXOC5, AP5M1, AP1G2, TRIM33, TOB2, TM9SF1, TAB1, RNASEH1, NUDT15, NQO2, LYZ, FAHD2A, CYCS, AGL, ABCF1, ZNF184, TAF3, SDR39U1
